Therapeutic Target Database, literature-reported target

Drugs by highest clinical status
Investigative: ISIS 103669; ISIS 103806; ISIS 103803; ISIS 103708; ISIS 103771; ISIS 103701; ISIS 103752; ISIS 103736; ISIS 103819; ISIS 103747; ISIS 103671

Function: Polyubiquitinates POU5F1 by 'Lys-63'-linked conjugation and promotes it to proteasomal degradation; in embryonic stem cells (ESCs) the ubiquitination is proposed to regulate POU5F1 protein level. Ubiquitinates EGR2 and promotes it to proteasomal degradation; in T-cells the ubiquitination inhibits activation-induced cell death. Ubiquitinates SLC11A2; the ubiquitination is enhanced by presence of NDFIP1 and NDFIP2. Ubiquitinates RPB1 and promotes it to proteasomal degradation. E3 ubiquitin-protein ligase which accepts ubiquitin from an E2 ubiquitin-conjugating enzyme in the form of a thioester and then directly transfers the ubiquitin to targeted substrates.
EC number: EC 2.3.2.26
Class: mRNA target
Synonyms: WW domaincontaining protein 2 (mRNA); WW domain-containing protein 2 (mRNA); NEDD4like E3 ubiquitinprotein ligaseWWP2 (mRNA); HECT-type E3 ubiquitin transferase WWP2 (mRNA); Atrophin1interacting protein 2 (mRNA); Atrophin-1-interacting protein 2 (mRNA); AIP2 (mRNA)
Gene: WWP2
Target: WWP2 messenger RNA (WWP2 mRNA)
